# pepstatin

Organism: Homo sapiens
Source: DSigDB
Evidence: Therapeutic Target Database

Drug s (3):
ALPL, MS4A1, IL18

Multitarget (2):
IL18, MS4A1

Modulator (1):
- IL18 (interleukin 18)

Blocker (1):
SCN11A

Inhibitor (1):
- ALPL (alkaline phosphatase, biomineralization associated)
